# RNA decapping

Organism: Saccharomyces cerevisiae S288C
Source: Gene Ontology annotations
Aspect: biological process
Evidence codes: IMP mutant phenotype

Cleavage of the 5'-cap of an RNA.

Genes annotated directly (1):
- NPY1 (NAD(+) diphosphatase): acts upstream of or within, IMP PMID:34074215

Further genes annotated to more specific terms (25):
- CDC36 (CCR4-NOT core subunit CDC36)
- DCP1 (Dcp1p)
- DCP2 (decapping enzyme complex catalytic subunit)
- DCS1 (5'-(N(7)-methyl 5'-triphosphoguanosine)-(mRNA) diphosphatase)
- DCS2 (5'-(N(7)-methyl 5'-triphosphoguanosine)-(mRNA) diphosphatase)
- DHH1 (DExD/H-box ATP-dependent RNA helicase DHH1)
- DXO1 (Dxo1p)
- EAP1 (Eap1p)
- EDC1 (Edc1p)
- EDC2 (Edc2p)
- EDC3 (Edc3p)
- LSM1 (Lsm1p)
- LSM2 (Sm-like protein LSM2)
- LSM3 (U4/U6-U5 snRNP complex subunit LSM3)
- LSM4 (U6 snRNA complex subunit LSM4)
- LSM5 (RNA-binding protein LSM5)
- LSM6 (U4/U6-U5 snRNP complex subunit LSM6)
- LSM7 (Sm-like protein LSM7)
- MOT2 (CCR4-NOT core ubiquitin-protein ligase subunit MOT2)
- NOT3 (CCR4-NOT core subunit NOT3)
- NOT5 (CCR4-NOT core subunit NOT5)
- PAT1 (deadenylation-dependent mRNA-decapping factor PAT1)
- RAI1 (decapping nuclease)
- RAT1 (ssRNA exonuclease RAT1)
- XRN1 (chromatin-binding exonuclease XRN1)

Identifier: GO:0110154
Parent terms: is a RNA metabolic process
Child terms with annotated genes: NAD-cap decapping (5); mRNA methylguanosine-cap decapping (22)
